# INO80C

Organism: Homo sapiens
Source: Harmonizome dataset Pathway Commons Protein-Protein Interactions
Set type: interacting protein
Association: protein-protein associations from low-throughput or high-throughput protein-protein interaction data
Measurement: association by data aggregation

INO80 complex subunit C.  (NCBI Entrez Gene Database, 125476)

Genes (90):
PSMC3 PSMD6 PSMB6 MORF4L2 ACTR5 CHRAC1 TAF6 PSMA3 BRD8 INO80D ADRM1 PSMD1 PHF20 MORF4L1 PSMD2 MEAF6 DMAP1 ACTR8 TFPT PSMC1 KMT2A MGA LAS1L PSMD8 E2F6
PSMD4 H2AZ1 RNF2 PSMB2 RUVBL2 RBBP5 RUVBL1 BACC1 PSMD3 MMS22L KAT5 PSMA6 PSMC4 PSMA7 NFRKB PSMC2 ZNHIT1 TAF9 SRCAP ACTL6A PSMC6 TAF7 PELP1 TAF4 MCRS1
ING3 KANSL1 KAT8 PSMA4 PSMA5 YEATS4 PSMA1 PSMB4 EP400 HCFC1 INO80 SAT1 SENP3 TRRAP INO80B PSMD7 INO80E EPC1 PSMC5 NRF1 UBC PRPF31 PSMD11 PSMB5 UCHL5
ACTR6 VPS72 TEX10 PSMA2 PSMD13 ELAVL1 TAF1 YY1 CHD8 PSMD14 PSMD12 WDR5 MRGBP PSMB1 ASH2L

Link: http://www.ncbi.nlm.nih.gov/gene/125476
